Organism: Mus musculus
Source: MSigDB 2026.2.Mm, GO biological process

Members (8):
Akr1a1, Akr1b1, Akr1c13, Akr1c18, Akr1c19, Akr1c21, Akr1c6, Cbr4

Gene list: GOBP_POLYKETIDE_METABOLIC_PROCESS
polyketide metabolic process
Exact source: GO:0030638
